Organism: Homo sapiens
Source: MSigDB 2026.2.Hs, GO biological process

Members (9):
ADA NT5C2 XDH DNPH1 NT5C PNP NT5C1A NT5M GDA

Set: GOBP_PURINE_DEOXYRIBONUCLEOSIDE_MONOPHOSPHATE_CATABOLIC_PROCESS
purine deoxyribonucleoside monophosphate catabolic process
Exact source: GO:0009172
